# protein mannosylation

Organism: Homo sapiens
Source: Harmonizome dataset GO Biological Process Annotations 2025
Set type: biological process
Association: gene-biological process associations from curated gene annotations
Measurement: association by literature curation

The addition of a mannose residue to a protein acceptor molecule. (Gene Ontology, GO_0035268)

Genes (18):
- FKRP (fukutin related protein)
- POMT1 (protein O-mannosyltransferase 1)
- B4GAT1 (beta-1,4-glucuronyltransferase 1)
- TMTC4 (transmembrane O-mannosyltransferase targeting cadherins 4)
- DPM3 (dolichyl-phosphate mannosyltransferase subunit 3, regulatory)
- TMTC1 (transmembrane O-mannosyltransferase targeting cadherins 1)
- DPM1 (dolichyl-phosphate mannosyltransferase subunit 1, catalytic)
- DPM2 (dolichyl-phosphate mannosyltransferase subunit 2, regulatory)
- POMGNT2 (protein O-linked mannose N-acetylglucosaminyltransferase 2 (beta 1,4-))
- DOLK (dolichol kinase)
- POMT2 (protein O-mannosyltransferase 2)
- TMTC3 (transmembrane O-mannosyltransferase targeting cadherins 3)
- LARGE2 (LARGE xylosyl- and glucuronyltransferase 2)
- LARGE1 (LARGE xylosyl- and glucuronyltransferase 1)
- FKTN (fukutin)
- TMTC2 (transmembrane O-mannosyltransferase targeting cadherins 2)
- CRPPA (CDP-L-ribitol pyrophosphorylase A)
- RXYLT1 (ribitol xylosyltransferase 1)

Link: http://amigo.geneontology.org/amigo/term/GO:0035268
